Organism: Gallus gallus
Source: miEAA, miRBase Seed family mature

microRNAs (1):
gga-miR-1723

microRNA set: GGGAGCG
